Disease: carnitine palmitoyltransferase I deficiency
Species: Mus musculus
Database: Alliance of Genome Resources disease annotations
Description: A lipid metabolism disorder that is characterized by impaired mitochondrial oxidation of long chain fatty acids in the liver and kidneys resulting in episodes of illness- or fasting-induced hypoketotic hypoglycemia, and has material basis in autosomal recessive inheritance of homozygous or compound heterozygous mutation in the carnitine palmitoyltransferase 1A gene (CPT1A) on chromosome 11q13.
Identifier: DOID:0090129
Synonyms: carnitine palmitoyl transferase 1A deficiency; carnitine palmitoyl transferase 1 deficiency; carnitine palmitoyltransferase 1 deficiency; Carnitine Palmitoyltransferase IA Deficiency; carnitine palmitoyl transferase IA deficiency; CARNITINE PALMITOYLTRANSFERASE TYPE I DEFICIENCY
Parent terms: is a lipid metabolism disorder; is a hypoglycemia
Evidence codes: IEA electronic annotation; TAS traceable author statement

Associated genes (1):
- Cpt1a (carnitine palmitoyltransferase 1a, liver): implicated via orthology, IEA based on CPT1A (Hsa) | implicated, TAS (Cpt1a<tm1Pwo>) PMID:16169268
